# increased fetal cardiomyocyte number

Organism: Mus musculus
Source: Mouse Genome Informatics, Mammalian Phenotype annotations of single-gene genotypes

increase in the number of the fetal and neonatal heart cells that undergo proliferation and are not yet terminally differentiated into binucleate or multinucleate cardiac myocytes

Genes whose perturbation gives this phenotype (1):
- Chd4 (chromodomain helicase DNA binding protein 4): Chd4<em1Flc>/Chd4<em1Flc> PMID:37254794

Identifier: MP:0031612
Synonyms: elevated fetal cardiomyocyte number; elevated foetal cardiomyocyte number; increased foetal cardiomyocyte number
Parent terms: is a abnormal fetal cardiomyocyte number
